# PRKACA (protein kinase cAMP-activated catalytic subunit alpha)

Organism: Homo sapiens
Source: KEA3, mentha library
Content: binding partners from mentha

Interacting proteins (136):
RANBP9, CRK, PRKACB, DYNLL1, ASIC1, GABRB3, NASP, POU2F1, FBXW11, TRIP10, CUL3, AARSD1, AKAP5, POC5, CFTR, FOXO1, HAND1, PLEKHA7, VAPB, MAPT, WASF2, TOMM22, CCDC88A, PDPK1, KCNQ1,
TBXA2R, DCAF7, USO1, AICDA, DYRK1B, AKAP9, AKIP1, CDK5RAP2, MAPRE1, PDE4DIP, PFKFB1, PKIA, TNP2, CREB1, PDE3A, ALOX5, AKAP1, GSK3A, RELA, PDE4D, MOV10, HSP90AB1, ITGA2B, AKAP14, MEF2D,
CALD1, ASIC3, PKIB, NXF1, RXFP1, RGS13, MAP3K3, CAV1, FBF1, CNTRL, CEP128, SIK3, NFAT5, IRF2, BTRC, MGMT, NIN, PPP1R10, DYRK1A, PRKAR2B, FGF2, GSK3B, CYP3A4, CBX3, LIMK1,
GNA13, TUBG1, PKIG, GAD1, USP20, AVPI1, PTPN7, RRAD, DACT1, APOBEC3G, USP49, EGFR, AKAP11, HDAC8, GTSE1, UBE2N, PRKAR1A, UBQLN2, GAD2, CBX1, PALM2AKAP2, IQGAP1, PRKAR1B, PRKAR2A, SRSF7,
GRIA1, LRRK2, NXPE4, ABCE1, RYR2, HDAC1, HAND2, VAPA, TP73, NOXA1, SORBS3, ITCH, ANXA7, VTN, HSP90AA1, AKAP7, BCL2L11, UHRF1, TNP1, SIK1, UGDH, BAD, RASGRP3, CAMKK2, WASF1,
PSMD11, AKAP13, PPP1R8, PRKACG, KLHL3, CLTC, DOCK1, GPR161, RPE, YWHAZ, GRIA4
